# Chronic Rhinosinusitis

Organism: Homo sapiens
Source: Rat Genome Database disease ontology annotations
Evidence codes: IAGP association of genotype and phenotype; IEP expression pattern

Chronic inflammation of the NASAL MUCOSA in the NASAL CAVITIES and in one or more of the PARANASAL SINUSES, having a slow progressive course of indefinite duration.

Genes annotated directly (22):
- TNF (tumor necrosis factor): IEP PMID:33115854
- LTC4S (leukotriene C4 synthase): IEP PMID:15940133
- IL1RN (interleukin 1 receptor antagonist): susceptibility, IAGP PMID:16549749
- PRG2 (proteoglycan 2, pro eosinophil major basic protein): disease progression, IEP PMID:24450586
- CD8A (CD8 subunit alpha): ameliorates, IEP PMID:24639246
- PCDH1 (protocadherin 1): exacerbates, IEP PMID:26227965
- MBL2 (mannose binding lectin 2): IEP PMID:23144819
- IL33R (interleukin 33 receptor): severity, IEP PMID:19671251
- TLR2 (toll like receptor 2): IEP PMID:26518209
- GSDMB (gasdermin B): IAGP PMID:34076350
- IL1B (interleukin 1 beta): IEP PMID:33115854
- IL17A (interleukin 17A): IEP PMID:23613503
- MIR19A (microRNA 19a): IEP PMID:33115854
- IL6 (interleukin 6): IEP PMID:33115854
- TLR5 (toll like receptor 5): IEP PMID:26518209
- CDHR3 (cadherin related family member 3): IAGP PMID:34076350
- MIR614 (microRNA 614): IEP PMID:33115854
- TLR3 (toll like receptor 3): IEP PMID:26518209
- GLCCI1 (glucocorticoid induced 1): treatment, IAGP PMID:30256538
- CYP27B1 (cytochrome P450 family 27 subfamily B member 1): IEP PMID:27618536
- CRLF2 (cytokine receptor like factor 2): IEP PMID:21978707
- RORA (RAR related orphan receptor A): IEP PMID:33115854

Further genes annotated to more specific terms (19):
- TSLP (thymic stromal lymphopoietin)
- IL5 (interleukin 5)
- CYP24A1 (cytochrome P450 family 24 subfamily A member 1)
- TLR6 (toll like receptor 6)
- CSTA (cystatin A)
- IL17F (interleukin 17F)
- IL22 (interleukin 22)
- IL4 (interleukin 4)
- OXR1 (oxidation resistance 1)
- SPINK5 (serine peptidase inhibitor Kazal type 5)
- IL21 (interleukin 21)
- ALOX5 (arachidonate 5-lipoxygenase)
- PRDX6 (peroxiredoxin 6)
- TLR8 (toll like receptor 8)
- PTGDS (prostaglandin D2 synthase)
- PTGS2 (prostaglandin-endoperoxide synthase 2)
- TLR9 (toll like receptor 9)
- TLR7 (toll like receptor 7)
- PRNP (prion protein (Kanno blood group))

Identifier: DOID:9006771
Parent terms: is a Rhinosinusitis
Child terms with annotated genes: chronic rhinosinusitis with nasal polyps (21); eosinophilic chronic rhinosinusitis (5)
